Lymphoma, Intermediate-Grade
Homo sapiens, DisGeNET, all sources

UMLS: C0079741
Class: Neoplastic Process

Score 0.3 or more (21):
BCL2, BCL6, BHMT, CASP10, CBS, CSF2, CSF3, CYP2E1, EPHX1, FPGS, HLA-DRB1, IFNA2, MTHFR, PRF1, SHMT1, TFRC, TYMS, RAD54L, BCL10, CHEK2, RAD54B

Score below 0.1, mostly text-mined (3):
BRAF IL10 MDM2
